Organism: Macaca mulatta
Source: Gene Ontology annotations
Aspect: biological process
Evidence codes: IBA biological aspect of ancestor; IEA electronic annotation

Genes annotated directly (2):
- UOX (urate oxidase): involved in, IBA
- DPYD (dihydropyrimidine dehydrogenase): involved in, IEA

Further genes annotated to more specific terms (2):
- GDA (guanine deaminase)
- XDH (xanthine dehydrogenase)

GO term: purine nucleobase catabolic process
The chemical reactions and pathways resulting in the breakdown of purine nucleobases, one of the two classes of nitrogen-containing ring compounds found in DNA and RNA, which include adenine and guanine.
Identifier: GO:0006145
Synonyms: purine base breakdown; purine base catabolic process; purine base catabolism; purine base degradation
Parent terms: is a purine nucleobase metabolic process; is a nucleobase catabolic process; is a purine-containing compound catabolic process
Child terms with annotated genes: guanine catabolic process (2); hypoxanthine catabolic process (1); xanthine catabolic process (1)
